Organism: Homo sapiens
Source: DisGeNET, all sources
Class: Finding

Score 0.1 to 0.3 (9):
ERCC8, FMR1, KCNC1, PDE4D, PRKAR1A, ALMS1, AIP, SETD2, CPA6

Disease: Irregular Menstruation
UMLS: C0156404
